S100A4
Homo sapiens, Harmonizome dataset Pathway Commons Protein-Protein Interactions

S100 calcium binding protein A4. The protein encoded by this gene is a member of the S100 family of proteins containing 2 EF-hand calcium-binding motifs. S100 proteins are localized in the cytoplasm and/or nucleus of a wide range of cells, and involved in the regulation of a number of cellular processes such as cell cycle progression and differentiation. S100 genes include at least 13 members which are located as a cluster on chromosome 1q21. This protein may function in motility, invasion, and tubulin polymerization. Chromosomal rearrangements and altered expression of this gene have been implicated in tumor metastasis. Multiple alternatively spliced variants, encoding the same protein, have been identified. [provided by RefSeq, Jul 2008] (NCBI Entrez Gene Database, 6275)

Link: http://www.ncbi.nlm.nih.gov/gene/6275
Set type: interacting protein
Association: protein-protein associations from low-throughput or high-throughput protein-protein interaction data
Measurement: association by data aggregation

Genes (135):
MYH10, FKBP10, HSPA1B, S100P, TOR1B, PTGES2, H4C6, CFL1, EEF1B2, ANXA2, PEF1, IGBP1, YWHAE, HNRNPA1, SEPTIN7, PPIA, HSPA1L, MSN, CLU, HNRNPC, NACA, SNRPF, VPS35, PRKCSH, BTF3,
HNRNPAB, HSP90AA1, BAG6, SLC25A6, PRDX6, ILF2, SYNCRIP, SEPTIN2, GANAB, HIBCH, AREG, UNK, SSBP1, UNC119, HNRNPH3, VAT1, SEPTIN6, CCN3, YWHAZ, TAGLN2, PDIA4, HYOU1, SMAD2, POFUT1, TXNDC12,
PGK1, HSD17B10, SUMF2, LDHB, NAXE, YWHAB, RPLP2, PSMB4, RPN2, ERO1A, PCBP2, MSI2, LGALS3BP, SMAD3, HBEGF, P4HB, TOR1A, PSMA1, S100B, HEXA, PABPC1, SELENBP1, RAB11B, HNRNPA2B1, ALDOA,
RPS10, METAP2, UBC, TP53, H2AX, ANXA5, HNRNPR, TKT, TXNDC5, PDCD6, PSMB3, CALR, CEP76, MYH9, ZZEF1, LMNA, EIF2S2, TOM1L2, ABHD10, ELAVL1, CPS1, EGF, HNRNPD, NONO, MDM2,
PRDX4, PKM, PRDX3, S100A1, ENO1, AIFM1, TRIP13, TPM3, ACTA1, MATR3, TPM2, EIF4A1, P3H1, ERP29, HNRNPDL, SOD2, CMBL, TRAP1, PARP1, MYH2, BTC, CTSD, CALM1, SUGT1, RMDN1,
P4HA2, CCT5, ALYREF, PPFIBP1, GLB1, HSPA9, PLOD1, MYH4, HSP90B1, PDIA6
